Gene list: regulation of insulin-like growth factor receptor signaling pathway
Species: Homo sapiens
Database: Harmonizome dataset GO Biological Process Annotations 2023
Description: Any process that modulates the frequency, rate or extent of insulin-like growth factor receptor signaling. (Gene Ontology, GO_0043567)
Link: http://amigo.geneontology.org/amigo/term/GO_0043567
Set type: biological process
Association: gene-biological process associations from curated gene annotations
Measurement: association by literature curation

Genes (20):
- IGFBP4 (insulin like growth factor binding protein 4)
- IGFBP1 (insulin like growth factor binding protein 1)
- GHRH (growth hormone releasing hormone)
- MYORG (myogenesis regulating glycosidase)
- WNT1 (Wnt family member 1)
- BMP5 (bone morphogenetic protein 5)
- GH1 (growth hormone 1)
- IGFBP6 (insulin like growth factor binding protein 6)
- BMP2 (bone morphogenetic protein 2)
- ZFAND2B (zinc finger AN1-type containing 2B)
- INPPL1 (inositol polyphosphate phosphatase like 1)
- IGFBP3 (insulin like growth factor binding protein 3)
- NKX3-1 (NK3 homeobox 1)
- GHRHR (growth hormone releasing hormone receptor)
- IGFBP2 (insulin like growth factor binding protein 2)
- CDH3 (cadherin 3)
- PHIP (PHIP subunit of CUL4-Ring ligase complex)
- CILP (cartilage intermediate layer protein)
- IGFBP5 (insulin like growth factor binding protein 5)
- IGF1 (insulin like growth factor 1)
